Organism: Homo sapiens
Source: Rat Genome Database disease ontology annotations
Evidence codes: IAGP association of genotype and phenotype; ISS sequence or structural similarity

Genes annotated directly (1):
- HJV (hemojuvelin BMP co-receptor): IAGP from ClinVar; IAGP from OMIM; IAGP from ClinVar PMID:14647275; 13 more

Disease: hemochromatosis type 2A
A hemochromatosis type 2 that has material basis in homozygous or compound heterozygous mutation in the HJV gene on chromosome 1q21.
Identifier: DOID:0111027
Synonyms: HFE2A; HJV-related condition
Parent terms: is a hemochromatosis type 2
